negative regulation of BMP signaling pathway
Macaca mulatta, Gene Ontology annotations

Any process that stops, prevents, or reduces the frequency, rate or extent of the BMP signaling pathway.

Identifier: GO:0030514
Synonyms: down regulation of BMP signaling pathway; down-regulation of BMP signaling pathway; downregulation of BMP signaling pathway; negative regulation of BMP signalling pathway; negative regulation of bone morphogenetic protein signaling pathway; negative regulation of bone morphogenetic protein signalling pathway
Parent terms: is a regulation of BMP signaling pathway; is a negative regulation of transmembrane receptor protein serine/threonine kinase signaling pathway; is a negative regulation of cellular response to growth factor stimulus
Regulates: negatively regulates BMP signaling pathway
Aspect: biological process
Evidence codes: IBA biological aspect of ancestor; IEA electronic annotation; ISS sequence or structural similarity

Genes annotated directly (1):
- GREM1 (gremlin 1, DAN family BMP antagonist): involved in, IEA; ISS

Genes annotated directly: involved in, IEA (18):
- CER1 (cerberus 1, DAN family BMP antagonist)
- DLX1 (distal-less homeobox 1)
- FBN1 (fibrillin 1)
- GDF3 (growth differentiation factor 3)
- GREM2 (gremlin 2, DAN family BMP antagonist)
- HIPK2 (homeodomain interacting protein kinase 2)
- HTRA3 (HtrA serine peptidase 3)
- LEMD3 (LEM domain containing 3)
- LRP2 (LDL receptor related protein 2)
- NBL1 (NBL1, DAN family BMP antagonist)
- NOTCH1 (notch receptor 1)
- SMAD6 (SMAD family member 6)
- SMAD7 (SMAD family member 7)
- SORL1 (sortilin related receptor 1)
- TMEM53 (transmembrane protein 53)
- TNFAIP6 (TNF alpha induced protein 6)
- TRIM33 (tripartite motif containing 33)
- WNT1 (Wnt family member 1)

Genes annotated directly: involved in, IBA (11):
- BAMBI (BMP and activin membrane bound inhibitor)
- CHRDL1 (chordin like 1)
- CHRDL2 (chordin like 2)
- GPR155 (G protein-coupled receptor 155)
- SKIL (SKI like proto-oncogene)
- SKOR2 (SKI family transcriptional corepressor 2)
- SMURF2 (SMAD specific E3 ubiquitin protein ligase 2)
- SOST (sclerostin)
- SPART (spartin)
- VWC2 (von Willebrand factor C domain containing 2)
- VWC2L (von Willebrand factor C domain containing 2 like)

Genes annotated directly: involved in, IBA; IEA (6):
SMURF1 CHRD SKOR1 SKI NOG SOSTDC1
